Organism: Candida albicans SC5314
Source: Gene Ontology annotations
Aspect: molecular function
Evidence codes: NAS non-traceable author statement

Genes annotated directly (1):
- CIT1: enables, NAS PMID:15387822

GO term: ATP citrate synthase activity
Catalysis of the reaction: acetyl-CoA + ADP + H+ + oxaloacetate + phosphate = ATP + citrate + CoA.
Identifier: GO:0003878
Synonyms: ATP-citrate (pro-S)-lyase activity
Parent terms: is a acyltransferase activity, acyl groups converted into alkyl on transfer
